macrocytic anemia
Danio rerio, Alliance of Genome Resources disease annotations

An anemia that is characterized by the production of abnormally large red blood cells and mean corpuscular volume (MCV) (more than 100 fL).

Identifier: DOID:2361
Synonyms: macrocytic anaemia; macrocytic anemias
Parent terms: is a anemia
Child terms with annotated genes: chromosome 5q deletion syndrome (2); overhydrated hereditary stomatocytosis (1); megaloblastic anemia (10)
Evidence codes: IEA electronic annotation

Associated genes (2):
- kita (KIT proto-oncogene, receptor tyrosine kinase a): implicated via orthology, IEA based on Kit (Mmu)
- kitb (KIT proto-oncogene, receptor tyrosine kinase b): implicated via orthology, IEA based on Kit (Mmu)

Further genes annotated to more specific terms (13):
amn, dhfr, klf1, mthfd1a, mthfd1b, mtrr, rhag, rps14, slc19a1, slc19a2, slc19a3b, tcn2, zgc:153031
